Disease: juvenile polyposis-hereditary hemorrhagic telangiectasia syndrome
Species: Danio rerio
Database: Alliance of Genome Resources disease annotations
Description: A syndrome characterized by hamartomatous polyps in the gastrointestinal tract, telangiectases of the skin, and oral and nasal mucosa, epistaxis, and arteriovenous malformations of the lungs, liver, brain, and gastrointestinal tract that has material basis in heterozygous mutation in the SMAD4 gene on chromosome 18q21.2.
Identifier: DOID:0111543
Synonyms: generalized juvenile polyposis with pulmonary arteriovenous malformation; hereditary hemorrhagic telangiectasia with juvenile polyposis coli; JP/HHT SYNDROME; JP-HHT; JPHHT Syndrome; JPHT
Parent terms: is a juvenile polyposis syndrome; is a hereditary hemorrhagic telangiectasia
Evidence codes: IEA electronic annotation

Associated genes (2):
- smad4a (SMAD family member 4a): implicated via orthology, IEA based on SMAD4 (Hsa)
- smad4b (SMAD family member 4b): implicated via orthology, IEA based on SMAD4 (Hsa)
